Organism: Caenorhabditis elegans
Source: WormBase phenotype annotations

Genes whose perturbation gives this phenotype (23):
- alfa-1 (ALS/FTD Associated gene homolog): (allele) WBPaper00044611; (RNAi) WBPaper00044611
- ced-4 (Cell death protein 4): (RNAi) WBPaper00041701
- coq-1 (All trans-polyprenyl-diphosphate synthase PDSS1): (RNAi) WBPaper00036704
- crt-1 (Calreticulin): (RNAi) WBPaper00026649
- drp-1 (Dynamin-1-like protein drp-1): (RNAi) WBPaper00036704
- F54F7.14 (Uncharacterized protein): (allele) WBPaper00048679
- F54F7.8 (Ovule protein): (allele) WBPaper00048679
- F58E10.8: (allele) WBPaper00045008
- fzo-1 (Transmembrane GTPase fzo-1): (RNAi) WBPaper00036704
- glrx-10 (Glutaredoxin-1): (allele) WBPaper00045963
- mes-1 (Protein mes-1): (allele) WBPaper00048679
- psd-1 (Phosphatidylserine decarboxylase beta chain): (RNAi) WBPaper00045709
- ric-7 (CRAL-TRIO domain-containing protein;DUF1336 domain-containing protein;uncharacterized protein): (allele) WBPaper00045008
- sir-2.1 (NAD-dependent protein deacetylase sir-2.1): (RNAi) WBPaper00040154
- skn-1 (BZIP domain-containing protein;Protein skinhead-1): (RNAi) WBPaper00037612; (RNAi) WBPaper00041701
- smf-1 (NRAMP-like transporter smf-1): (RNAi) WBPaper00035259
- smf-2 (NRAMP-like transporter smf-2): (RNAi) WBPaper00035259
- soc-1 (Multisubstrate adapter protein soc-1): (RNAi) WBPaper00026635
- spr-4 (Suppressor of presenilin protein 4): (allele) WBPaper00045043
- vha-10 (putative V-type proton ATPase subunit G): (RNAi) WBPaper00026649
- vha-12 (V-type proton ATPase subunit B 1): (RNAi) WBPaper00026649
- xtr-1 (MX region of TRA-2 Related): (allele) WBPaper00048679
- Y34D9A.7 (PSP domain-containing protein;PSP proline-rich domain-containing protein): (allele) WBPaper00045963

Further genes annotated to more specific terms (41):
sid-3, dyf-2, kcnl-2, nuo-1, F07C6.4, sid-2, mev-1, tax-6, chtb-1, droe-4, sek-3, aqp-2, apb-3, sid-1, manf-1, gas-1, zag-1, mkk-4, hbl-1, hrg-7, end-1, F30H5.3, cnb-1, pqe-1, hrde-1,
egl-46, unc-94, rer-1, M04C9.10, erd-2.2, F46H5.3, nab-1, vps-41, Y43F8B.3, mec-4, mir-2, mlt-11, ppfr-1, clec-78, vps-39, mig-38

Phenotype: neuron degeneration variant
Any variation in the ability of neurons to undergo a dramatic decrease in cell volume, collapse of the vacuoles and processes, and complete disintegration of the plasma membrane and most organelles under conditions that ellicit this response in control animals.
Identifier: WBPhenotype:0000636
Parent terms: is a nervous system physiology variant
Child terms with annotated genes: neuron degeneration enhanced (30); neuron degeneration reduced (16)
